Transcription factor: SOX17 (SRY-box transcription factor 17)
Species: Homo sapiens
Database: ChEA3 tissue library, pancreas
Content: genes co-expressed with the factor in samples of this tissue

Co-expressed genes (300):
HSPA12B, GIPC3, PHOSPHO1, BNIP2, RP11-686D22.10, NFATC1, IRF8, PROK2, C19orf38, CD34, RP11-206L10.8, MSX2P1, SH2D3C, GYPC, PLEKHO2, PLEKHO1, NAP1L1, GRK5, RASSF2, CCL14, SLAMF1, TRGV10, MEF2C, GPR174, MEOX2,
CALHM6, GNA14, APBB1IP, H4C6, NHSL2, PALMD, ADGRE3, RBM38, IGHV4-34, CELF2, FGR, ABI3, RASSF3, MYCT1, HCK, TMEM71, GIMAP1, SPI1, BCL2A1, FNBP1, FAM107A, GZMK, LSP1, AIF1, DOCK2,
OIT3, TASL, BCL6B, FLI1, NCF4, GYPA, SLA, MYL4, MCTP1, KLRB1, FYB1, SEPTIN6, LILRA1, LRRK2, CD244, ERG, HBA2, IRAK3, S100A12, SP140, PIP4K2A, CLEC12A, TIPE2, PLEK, TRIM58,
ZEB2, GIMAP6, DTHD1, GIMAP5, ARHGEF6, CYRIA, PIK3R5, CCDC69, JCAD, SPIC, ALAS2, BTK, WAS, TRGC2, STX11, PIK3CD, LHX6, AL078584.1, OR2W3, LYN, CAPN11, SIGLEC17P, JAML, GAB3, TYROBP,
PREX2, SWAP70, FABP4, ARHGEF15, AC006987.4, ITPKB, LYL1, LCP2, WIPF1, C1orf115, RFTN1, SUSD3, MNDA, FLACC1, FPR1, CLECL1, PIK3CG, EVI2B, RIPOR2, DOK3, CSK, CYTIP, HLA-DPB1, NFE2, TRGV9,
CDK17, SPECC1, TRBV21-1, PPP1R16B, GAS7, MBNL3, LY86, LILRA4, FCGR3A, KLRC4-KLRK1, IL18RAP, LCP1, SASH3, XXBAC-BPG541D20.6, ARHGAP9, TFEC, AC013264.1, AQP9, KLHL14, APOL3, IL16, GZMA, IGLV2-23, MYOM2, BCL2L2-PABPN1,
SNCA, CD48, CST7, RCSD1, EVI2A, GPIHBP1, CTD-2547E10.6, CD2, CLEC3B, STAP1, PRKCB, TPM3, BCL11B, SHE, STK10, NKG7, SNX20, CSF2RB, HACD4, GIMAP8, HBB, GIMAP7, H2AC8, SNX18P13, SAXO6,
IL2RB, ARHGAP25, S100A9, TRDV2, BPGM, IRAG2, NCF1B, TLN1, EPB41, GPSM3, PRKCQ, PTPN22, GNB4, MYO1F, FCGR3B, STK17B, C1orf162, CLIC2, H3C11, H1-3, IKZF1, EPSTI1, CDYL, SLFN14, LCN6,
AKNA, NHERF2, P2RY13, GZMH, HBG2, SH2D1A, GVINP1, ITGAM, AOAH, SNAPC5P1, CYTH4, AKIRIN2, STOM, SH2D2A, BANK1, TEK, HBA1, SH2D1B, GIMAP4, UBE2Q2, TAGAP, ANO2, AC079325.6, ZNF366, FMO2,
ARHGDIB, ANP32B, CEACAM21, PYHIN1, DOCK8, TXLNB, BIN2, ZEB1, KLRF1, TRBC1, GFRA2, WDR1, ARHGAP31, FGFBP2, CD53, TCF15, SCLT1, SNN, ADGRE1, MPP1, SIAH2, ABC7-481722F1.1, RP11-876N24.1, EOMES, LRRC25,
NR5A1, MKRN1, SOX18, GAPT, TBX21, HBQ1, IGLL5, CD5L, HCLS1, BMP6, PSTPIP1, TRAV3, GZMB, NFATC2, ARHGAP6, REST, CD52, MOB1A, H2AC17, GLYATL1P2, MYO1G, CX3CR1, DOK2, RAB8A, ZNF831,
H2BC7, STK4, DEFA3, TBC1D31, MBD2, GJA5, MPEG1, PAQR9, EFHD1, QKI, S1PR1, NCKAP1L, RAB31, TRIM10, CTB-133G6.1, SOWAHD, MOB3A, HBM, CXCR1, RAP1B, TRAC, DNASE1L3, PTPRC, ESAM, PRF1
